# PMC8933915-12935 2022 2542 MOESM7 ESM.xlsx-2-DG MET GS-Unnamed 18 MET

Organism: Homo sapiens
Source: Enrichr library Rummagene kinases
Set type: gene sets mined from supplementary tables of open-access papers
Resource: https://rummagene.com/

Genes (26):
ABHD3 ARHGAP11A ARHGEF39 ATAD2 BLM CCNA2 CDCA2 CRLF3 DARS2 DNA2 FBXO5 H2AC4 H2AC8 HELLS LTV1 MCM10 MCM6 PHF20L1 PHLPP2 POLA1 POLE2 PPME1 PRPF39 RNF220 SKP2
TTF2

Study: PMC8933915
